# MLX (MAX dimerization protein MLX) (part 2 of 2)

Organism: Homo sapiens
Source: TFLink, small- and large-scale evidence

Targets, continued:
NAT9, NBAS, NBPF11, NBPF19, NCAPG2, NCBP2, NCBP2AS2, NCBP3, NCDN, NCOA2, NCOA4, NCOA5, NCOA6, NCOR1, NCSTN, NDFIP2, NDRG1, NDRG2, NDST1, NDST2, NDUFA10, NDUFA11, NDUFA12, NDUFAB1, NDUFAF1,
NDUFAF3, NDUFAF4, NDUFAF5, NDUFB6, NDUFB8, NDUFB9, NDUFC1, NDUFC2, NDUFC2-KCTD14, NDUFS1, NDUFS3, NDUFS7, NDUFS8, NDUFV2, NDUFV3, NECAB3, NECAP2, NECTIN2, NECTIN3, NEDD1, NEDD4, NEDD4L, NEDD9, NEK2, NEK7,
NELFB, NELFCD, NEMF, NEMP1, NEMP2, NES, NET1, NEU1, NEU4, NEURL2, NEURL4, NFAT5, NFATC3, NFATC4, NFE2L1, NFE2L2, NFIC, NFIL3, NFKBIA, NFKBIZ, NFS1, NFX1, NFXL1, NGEF, NGLY1,
NGRN, NHLRC1, NHLRC2, NHSL1, NIBAN2, NICN1, NINJ1, NIPSNAP1, NISCH, NKAP, NKPD1, NKTR, NLE1, NLRC4, NLRC5, NME1, NME2, NME6, NMNAT1, NMRAL1, NMT1, NOB1, NOC3L, NOC4L, NOCT,
NOL11, NOL12, NOL3, NOL8, NOL9, NOLC1, NOM1, NOMO3, NOP10, NOP14, NOP9, NOSIP, NOTCH2NLA, NOXA1, NPAT, NPDC1, NPLOC4, NPM2, NPPB, NPRL3, NPTN, NQO1, NR0B2, NR1D1, NR1D2,
NR1H3, NR2F1, NR2F6, NR4A1, NR6A1, NRAS, NRDE2, NRIP3, NRL, NRP1, NSD3, NSL1, NSMAF, NSMCE2, NSMF, NSUN5, NSUN6, NT5DC3, NT5M, NTHL1, NUB1, NUBPL, NUCB2, NUCLEOLIN, NUDC,
NUDT3, NUDT4, NUDT4B, NUDT7, NUDT9, NUF2, NUFIP2, NUMA1, NUP107, NUP133, NUP153, NUP188, NUP205, NUP214, NUP35, NUP37, NUP43, NUP50, NUP98, NUS1, NUTF2, NUTM1, NVL, NXN, OAT,
OBI1, OCIAD1, ODAD3, ODAD4, ODC1, OGA, OGDHL, OGFR, OGT, OLFM1, OMA1, OPA1, OPA3, OPLAH, ORAI1, ORC5, ORM1, ORMDL3, OSBP2, OSBPL2, OSBPL6, OSBPL8, OSER1, OSGEP, OSGIN1,
OSMR, OSTC, OTOP2, OTUB1, OTUD1, OTUD7B, OVCA2, OVGP1, OXA1L, OXSM, OXSR1, P2RX4, P2RX6, P2RY8, P3H4, P4HA1, PAAT, PABIR1, PACSIN2, PAFAH1B1, PAFAH1B3, PAFAH2, PAH, PAICS, PAIP2,
PAK1, PAK2, PALB2, PALM3, PAM16, PANK1, PANK3, PAOX, PAPOLA, PAPOLG, PAPSS1, PAQR4, PARG, PARL, PARN, PARP1, PATL1, PATZ1, PAXBP1, PBK, PBLD, PBRM1, PBX3, PC, PCBD2,
PCBP2, PCED1A, PCGF1, PCGF2, PCGF5, PCID2, PCK1, PCLAF, PCM1, PCMT1, PCMTD2, PCSK4, PCSK9, PCTP, PDAP1, PDCD2, PDCD4, PDCD6, PDCD6IP, PDCD7, PDE12, PDE3B, PDE4A, PDE4C, PDE6D,
PDE7A, PDE8A, PDF, PDGFB, PDGFRB, PDHB, PDK1, PDK2, PDK3, PDK4, PDLIM1, PDLIM2, PDLIM7, PDPR, PDS5A, PDSS1, PDXK, PDZD7, PDZK1, PEBP1, PECR, PEDS1, PEDS1-UBE2V1, PEG3, PELI1,
PELP1, PEMT, PER1, PES1, PET117, PEX10, PEX11A, PEX11G, PEX14, PFAS, PFKFB3, PFKFB4, PFN1, PGAM5, PGAP2, PGBD3, PGBD5, PGD, PGK1, PGP, PGRMC2, PGS1, PHC3, PHF1, PHF13,
PHF20, PHF20L1, PHF3, PHF7, PHKB, PHKG2, PHLDB1, PHLDB2, PHLDB3, PHRF1, PHYH, PI4K2B, PIAS2, PIAS4, PICALM, PIDD1, PIERCE1, PIERCE2, PIF1, PIGG, PIGP, PIGT, PIGU, PIH1D1, PIK3C2A,
PIK3CA, PIK3CB, PIK3IP1, PIK3R1, PIK3R3, PIKFYVE, PIM1, PIM3, PIMREG, PINK1, PINX1, PIP4K2C, PIP4P1, PITPNC1, PITX3, PIWIL2, PKD1, PKD1L2, PKLR, PKM, PKP4, PLBD2, PLCB1, PLCD1, PLCG2,
PLCXD1, PLCXD2, PLD1, PLD3, PLD6, PLEKHA7, PLEKHA8, PLEKHB1, PLEKHF1, PLEKHF2, PLEKHG3, PLEKHJ1, PLEKHM1, PLEKHM3, PLG, PLIN2, PLK3, PLLP, PLOD2, PLPP6, PLS1, PLSCR3, PLXNB1, PLXNB3, PLXND1,
PMFBP1, PMM2, PMPCB, PMS2, PNISR, PNO1, PNPLA6, PNPLA7, PNPLA8, PNPO, POC1A, PODXL2, POFUT4, POGK, POGLUT1, POGLUT2, POLA2, POLD2, POLD3, POLDIP3, POLE, POLE3, POLE4, POLG, POLH,
POLM, POLN, POLR1G, POLR1H, POLR2A, POLR2C, POLR2D, POLR2I, POLR2J, POLR2K, POLR3B, POLR3C, POLR3E, POLR3GL, POM121, POM121C, PON3, POP1, POP7, POR, POT1, POU2AF1, POU2F1, PPA1, PPA2,
PPAN, PPARD, PPARGC1A, PPAT, PPCDC, PPFIA3, PPFIBP2, PPHLN1, PPIA, PPID, PPIL2, PPIP5K2, PPM1A, PPM1B, PPM1H, PPM1N, PPP1R13L, PPP1R15B, PPP1R2, PPP1R21, PPP1R3C, PPP1R3D, PPP1R3E, PPP1R8, PPP1R9A,
PPP2CB, PPP2R2A, PPP2R3B, PPP2R5B, PPP4R3A, PPP4R3B, PPP6R1, PPT1, PRADC1, PRAG1, PRC1, PRDM10, PRDX1, PRDX3, PRDX4, PRDX6, PRELID1, PREPL, PRH1, PRICKLE3, PRICKLE4, PRIM2, PRKCE, PRKCH, PRKCI,
PRKCSH, PRKCZ, PRKD3, PRKDC, PRMT1, PRMT2IP, PRMT5, PRMT7, PRMT9, PRND, PROCR, PROZ, PRPF3, PRPF4, PRPF40B, PRPF6, PRPSAP1, PRPSAP2, PRR3, PRR4, PRR5, PRR5-ARHGAP8, PRRC2C, PRRG2, PRRT1B,
PRSS27, PRTG, PRXL2A, PSAP, PSCA, PSMA1, PSMA5, PSMA6, PSMB6, PSMB8, PSMB9, PSMC2, PSMC4, PSMD3, PSMD6, PSMD7, PSMD8, PSMD9, PSME3, PSME3IP1, PSME4, PSMF1, PSMG1, PSMG3, PSPH,
PSTK, PTBP1, PTBP3, PTCD1, PTCH1, PTDSS2, PTEN, PTGDR2, PTGES3, PTK2, PTK7, PTMA, PTP4A2, PTPN1, PTPN11, PTPN12, PTPN18, PTPN4, PTPRH, PTPRM, PTPRN, PTPRS, PTRH2, PTRHD1, PUM1,
PUM2, PURA, PUS1, PUS10, PWP1, PWWP3A, PXMP2, PXN, PXT1, PYGB, PYGO2, PYROXD2, PYURF, QDPR, QKI, QRICH1, QSOX1, QTGAL, QTRT1, R3HDM2, RAB10, RAB11A, RAB11FIP1, RAB11FIP3, RAB17,
RAB18, RAB24, RAB26, RAB32, RAB37, RAB3GAP2, RAB42, RAB43, RAB4A, RAB5A, RAB5IF, RAB6A, RAB7A, RAB8A, RABEP1, RABGEF1, RABGGTA, RABGGTB, RABL2A, RABL2B, RAD21, RAD23A, RAD50, RAD51, RAD51C,
RAD51D, RAD52, RAD54L, RAD9A, RAE1, RAF1, RAG1, RALGAPA1, RALGAPA2, RALGDS, RALGPS1, RALY, RAN, RANBP1, RANBP2, RANBP3, RANBP6, RAP1B, RAP1GAP, RAP1GDS1, RAP2A, RAPGEF1, RARS1, RASA1, RASAL2,
RASGRF1, RASSF1, RASSF4, RASSF5, RASSF7, RB1CC1, RBBP4, RBBP6, RBFOX2, RBM14, RBM17, RBM18, RBM23, RBM25, RBM28, RBM34, RBM45, RBM4B, RBMXL1, RBP4, RBPJ, RBSN, RBX1, RC3H1, RC3H2,
RCAN1, RCBTB1, RCBTB2, RCC1, RCC1L, RCCD1, RCL1, RCN1, RCOR2, RCOR3, RDH14, REEP6, RELB, RELL1, REPIN1, REPS1, RER1, RESF1, RESP18, RETSAT, REV1, REX1BD, REXO2, RFC1, RFC4,
RFC5, RFESD, RFFL, RFK, RFT1, RFX3, RGMB, RGN, RGS3, RGS5, RGS9, RHBDF1, RHEBL1, RHOB, RHOBTB2, RHOBTB3, RHOF, RHOG, RHOJ, RHOT1, RIC8B, RIDA, RILP, RIMOC1, RING1,
RIOX1, RIPK1, RIPK4, RITA1, RLF, RMDN2, RMI1, RMND1, RNASE11, RNASE2, RNASEH1, RNASEK, RNASEK-C17orf49, RND1, RNF115, RNF122, RNF123, RNF126, RNF130, RNF145, RNF146, RNF149, RNF166, RNF168, RNF187,
RNF19A, RNF220, RNF4, RNF43, RNF6, RNFT2, RNMT, RO60, ROBO1, ROGDI, ROMO1, RORC, RPA1, RPF2, RPH3A, RPH3AL, RPL10A, RPL11, RPL13A, RPL17, RPL17-C18orf32, RPL18A, RPL19, RPL22, RPL23,
RPL26, RPL27, RPL28, RPL29, RPL35A, RPL36AL, RPL37, RPL4, RPL41, RPL5, RPL6, RPLP2, RPN1, RPP38, RPRD1A, RPS11, RPS13, RPS15, RPS15A, RPS16, RPS19, RPS20, RPS25, RPS26, RPS27,
RPS29, RPS3, RPS3A, RPS5, RPS6KA3, RPS6KA4, RPS6KC1, RPS7, RPS8, RPS9, RPUSD4, RRAGA, RRAGB, RRAGC, RRAS, RRBP1, RREB1, RRN3, RRP1, RRP1B, RRP36, RRP8, RSAD1, RSBN1, RSL1D1,
RSPRY1, RSRP1, RTF1, RTF2, RTKN, RTKN2, RTL10, RUNDC3A, RUNX1, RUSC1, RUVBL1, RWDD2B, RXFP4, RXRB, S100A16, S100P, S100PBP, SAC3D1, SACK1G, SACM1L, SAE1, SAFB2, SAMD10, SAP30, SARDH,
SARS2, SART1, SASH1, SAT1, SATB2, SAXO1, SBNO2, SC5D, SCAF1, SCAF11, SCAF8, SCAMP3, SCAMP5, SCAND1, SCAP, SCAPER, SCARA3, SCARB1, SCD, SCFD1, SCFD2, SCG3, SCGB2B2, SCGN, SCN4A,
SCNN1A, SCNN1D, SCP2, SCRIB, SCRN2, SCRN3, SCRT1, SDAD1, SDE2, SDF2, SDF4, SDHAF1, SDHAF2, SDHAF3, SEC11C, SEC13, SEC14L1, SEC14L6, SEC16A, SEC22C, SEC23A, SEC23IP, SEC24A, SEC31A, SEC62,
SEC63, SECISBP2L, SECTM1, SEH1L, SELENOI, SELENOP, SELENOS, SEMA3B, SEMA4C, SENP3, SENP5, SENP6, SENP8, SEPSECS, SEPTIN1, SEPTIN10, SEPTIN2, SEPTIN8, SEPTIN9, SERF2, SERGEF, SERINC5, SERP1, SERPINA1, SERPINA10,
SERPINA11, SERPINA6, SERPINA7, SERPINB1, SERPINE1, SERPINF1, SERPINF2, SERTAD2, SET, SETBP1, SETD5, SETD6, SETDB1, SEZ6, SEZ6L2, SF3A2, SF3A3, SF3B1, SF3B6, SFI1, SFR1, SFRP4, SFXN4, SFXN5, SGF29,
SGK1, SGK3, SGMS1, SGO1, SGO2, SGTA, SH2B1, SH2B2, SH2B3, SH2D2A, SH2D6, SH3BGR, SH3BP1, SH3BP2, SH3D19, SH3GL1, SH3KBP1, SH3PXD2A, SH3TC1, SH3YL1, SHANK2, SHC2, SHFL, SHH, SHMT2,
SHPK, SHROOM1, SIAH1, SIDT2, SIL1, SIPA1, SIPA1L1, SIPA1L3, SIRAL1, SIRT1, SIRT5, SIRT6, SIX5, SKA1, SKIC3, SKP2, SLAIN2, SLBP, SLC11A2, SLC12A1, SLC12A4, SLC12A6, SLC12A7, SLC13A3, SLC13A5,
SLC15A4, SLC16A3, SLC16A6, SLC17A9, SLC1A5, SLC20A1, SLC22A10, SLC22A11, SLC22A23, SLC22A31, SLC22A4, SLC25A1, SLC25A10, SLC25A12, SLC25A13, SLC25A16, SLC25A18, SLC25A25, SLC25A28, SLC25A36, SLC25A39, SLC25A40, SLC25A45, SLC25A47, SLC27A5,
SLC28A1, SLC29A1, SLC2A3, SLC2A4RG, SLC2A8, SLC2A9, SLC30A10, SLC30A5, SLC31A2, SLC33A1, SLC34A1, SLC35B1, SLC35B2, SLC35C1, SLC35D2, SLC35F2, SLC35F5, SLC35F6, SLC35H1, SLC36A1, SLC37A3, SLC38A12, SLC38A2, SLC38A6, SLC39A11,
SLC39A14, SLC39A3, SLC39A4, SLC39A5, SLC39A8, SLC3A2, SLC43A1, SLC44A1, SLC45A4, SLC49A4, SLC4A2, SLC4A7, SLC4A8, SLC51A, SLC51B, SLC5A9, SLC60A1, SLC60A2, SLC61A1, SLC66A1, SLC67A1, SLC6A12, SLC6A6, SLC71A1, SLC7A5,
SLC7A6, SLC7A6OS, SLC9A1, SLC9A5, SLC9B1, SLCO2B1, SLCO4A1, SLF2, SLMAP, SLTM, SLX4IP, SLX9, SMAD3, SMAD5, SMAD7, SMARCC2, SMARCD1, SMARCD2, SMC3, SMDT1, SMG1, SMG5, SMG6, SMG7, SMG8,
SMIM12, SMIM13, SMIM26, SMIM29, SMIM30, SMIM7, SMLR1, SMOC1, SMOX, SMPD1, SMPD3, SMPDL3A, SMURF2, SMYD4, SNAPC3, SNF8, SNIP1, SNORC, SNRNP200, SNRNP27, SNRNP35, SNRNP40, SNRPA, SNRPA1, SNRPB,
SNRPB2, SNRPC, SNRPD3, SNTB2, SNX12, SNX15, SNX17, SNX18, SNX24, SNX8, SOAT1, SOAT2, SOCS2, SOCS5, SOD1, SOD2, SORBS2, SORBS3, SORL1, SORT1, SOS1, SOWAHC, SOX12, SOX7, SP3,
SP5, SPAG16, SPAG4, SPATA1, SPATA13, SPATA2, SPATA20, SPATS2, SPATS2L, SPC24, SPCS1, SPCS3, SPEN, SPG21, SPG7, SPHK1, SPIN2B, SPIN3, SPIN4, SPINK9, SPIRE2, SPNS1, SPOCD1, SPOCK2, SPON2,
SPPL3, SPR, SPRED2, SPRING, SPRY1, SPRYD4, SPSB2, SQLE, SQSTM1, SRARP, SRC, SREK1, SRFBP1, SRGAP1, SRGAP3, SRP68, SRPRB, SRR, SRRD, SRRM1, SRRM3, SRSF11, SRSF3, SRSF4, SRSF5,
SRXN1, SSB, SSBP1, SSNA1, SSR1, SSR2, SSTR5, SSUH2, ST13, ST20, ST3GAL1, ST3GAL2, ST6GAL1, ST6GALNAC6, STAG1, STAP2, STARD10, STARD4, STARD9, STAT1, STAT3, STAT5A, STAU1, STC2, STEAP3,
STEEP1, STIM1, STIM2, STIP1, STK11IP, STK16, STK25, STK35, STK4, STKLD1, STMN1, STMN3, STN1, STPG3, STRN, STT3B, STX10, STX16, STX16-NPEPL1, STX18, STX2, STX3, STX4, STX6, STXBP1,
STXBP4, STYXL1, SUB1, SUCLA2, SUCLG2, SUDS3, SUGT1, SULT1A1, SULT1A2, SULT1C2, SULT2A1, SUMF1, SUMO1, SUN2, SUN3, SUPT4H1, SUPT5H, SUPV3L1, SURF4, SUSD2, SUV39H2, SUZ12, SVOP, SYMPK, SYN1,
SYN3, SYNCRIP, SYNE1, SYNGR2, SYNRG, SYP, SYT4, SYT7, SYT8, TAB1, TAB3, TACO1, TADA1, TAF10, TAF11, TAF13, TAF1C, TAF3, TAF4, TAF6L, TAFA4, TAFA5, TAMM41, TANK, TAOK1,
TAOK2, TAP2, TAPBPL, TARS1, TARS2, TAS1R1, TAS2R14, TASOR, TASOR2, TASP1, TATDN1, TATDN3, TBC1D10B, TBC1D12, TBC1D13, TBC1D15, TBC1D16, TBC1D17, TBC1D19, TBC1D22A, TBC1D5, TBC1D8, TBCB, TBCC, TBCCD1,
TBCEL, TBK1, TBL1X, TBL1XR1, TBX10, TBX15, TBX3, TBX6, TCAF1, TCAIM, TCEA1, TCEA2, TCEAL4, TCEANC2, TCERG1, TCF12, TCF25, TCFL5, TCHP, TCIM, TCIRG1, TCP1, TCP11L1, TDP2, TDRD3,
TDRD7, TDRP, TEAD4, TECPR2, TEDC1, TEDC2, TEFM, TENT4A, TENT5B, TERF2, TET1, TEX10, TEX14, TEX264, TEX30, TF, TFAM, TFB1M, TFDP1, TFEB, TFRC, TGFA, TGFBI, TGIF2, TGM2,
TGS1, THADA, THAP12, THAP2, THAP4, THAP5, THAP7, THAP8, THBS4, THEM4, THNSL1, THOC2, THOC5, THOP1, THRAP3, THUMPD2, THUMPD3, TIA1, TIAL1, TICAM2, TICRR, TIE1, TIGD1, TIGD2, TIGD5,
TIGD6, TIMM10B, TIMM13, TIMM21, TIMM23B, TIMM29, TIMM50, TIPIN, TJAP1, TJP2, TK1, TK2, TKFC, TKT, TLCD1, TLCD3B, TLE1, TLE3, TLE5, TLE6, TLN1, TM2D3, TM4SF5, TM7SF3, TM9SF2,
TM9SF3, TMA16, TMBIM6, TMC6, TMCC1, TMCC3, TMED2, TMED3, TMED7, TMEM101, TMEM116, TMEM123, TMEM127, TMEM131, TMEM134, TMEM135, TMEM140, TMEM141, TMEM144, TMEM14A, TMEM14B, TMEM14C, TMEM150A, TMEM161A, TMEM161B,
TMEM167B, TMEM169, TMEM175, TMEM179, TMEM179B, TMEM18, TMEM181, TMEM184A, TMEM186, TMEM198, TMEM208, TMEM219, TMEM220, TMEM248, TMEM250, TMEM268, TMEM37, TMEM38A, TMEM39A, TMEM41A, TMEM41B, TMEM44, TMEM45A, TMEM45B, TMEM50A,
TMEM51, TMEM52, TMEM59, TMEM63B, TMEM68, TMEM70, TMEM79, TMEM82, TMEM87A, TMEM87B, TMEM98, TMF1, TMPRSS3, TMPRSS6, TMPRSS9, TMTC3, TMX1, TMX3, TNFAIP3, TNFRSF10D, TNFRSF14, TNFSF13, TNFSF4, TNKS2, TNPO1,
TNPO2, TNRC18, TNRC6A, TNRC6B, TNRC6C, TNS1, TNS2, TOB1, TOB2, TOM1, TOMM20, TOMM22, TOMM34, TOMM40, TOMM6, TOP1, TOP1MT, TOP3B, TOR1A, TOR1B, TOR3A, TOR4A, TP53BP2, TP53INP1, TPCN2,
TPD52L2, TPH2, TPM1, TPM3, TPMT, TPRA1, TPRG1L, TPRN, TPST1, TRA2B, TRAF6, TRAIP, TRAM2, TRAP1, TRAPPC10, TRAPPC14, TRAPPC2L, TRAPPC4, TRAPPC5, TRAPPC6A, TRAPPC8, TREX1, TRIAP1, TRIB1, TRIB3,
TRIM24, TRIM25, TRIM29, TRIM33, TRIM36, TRIM41, TRIM44, TRIM46, TRIM47, TRIM50, TRIM52, TRIM56, TRIM69, TRIM74, TRIP4, TRIR, TRIT1, TRMT2A, TRMT44, TRMT6, TRNP1, TRPV3, TRUB1, TSC2, TSC22D2,
TSEN15, TSFM, TSG101, TSGA10, TSLIG1, TSN, TSNAX, TSNAX-DISC1, TSPAN10, TSPAN3, TSPAN4, TSR3, TSSC4, TSSK3, TTC19, TTC21B, TTC3, TTC32, TTC33, TTC39C, TTC4, TTC5, TTC6, TTC9C, TTI2,
TTL, TTLL1, TTLL11, TTLL12, TTLL4, TTLL5, TTLL6, TTPAL, TUB, TUBA1B, TUBB2A, TUBB4B, TUBE1, TUBGCP3, TUBGCP5, TUBGCP6, TVP23B, TVP23C, TXN, TXNDC11, TXNDC12, TXNDC17, TXNDC5, TXNDC9, TXNIP,
TXNRD1, TYMS, TYSND1, TZMP1, U2SURP, UAP1, UBA52, UBALD1, UBAP2, UBAP2L, UBASH3B, UBC, UBE2B, UBE2D2, UBE2D3, UBE2G1, UBE2G2, UBE2L3, UBE2N, UBE2Q1, UBE2R2, UBE2V1, UBE2V2, UBE2Z, UBE3D,
UBFD1, UBOX5, UBR2, UBR4, UBR5, UBR7, UBTD1, UBXN10, UBXN6, UCHL3, UCHL5, UCP2, UFL1, UFSP2, UGGT1, UGGT2, UGT2A3, UGT2B10, UGT2B4, UGT2B7, UHRF1, UMPS, UNC45A, UNC80, UNC93B1,
UNKL, UPF1, UPP1, UQCC2, UQCC4, UQCC6, UQCR11, UQCRC1, UQCRQ, URGCP, USE1, USH1G, USP10, USP14, USP19, USP24, USP28, USP30, USP34, USP35, USP36, USP37, USP39, USP4, USP40,
USP42, USP47, USP54, USP9X, USPL1, UTP11, UTP15, UTP18, UTP20, UTP23, UTP25, UTP3, UTP4, UTP6, UTS2B, UVRAG, UVSSA, VAC14, VAMP1, VAMP8, VAPB, VARS1, VARS2, VDAC1, VDAC3,
VGF, VILL, VIRMA, VMAC, VMP1, VNN3P, VPS11, VPS13C, VPS16, VPS18, VPS25, VPS26A, VPS28, VPS33A, VPS33B, VPS37A, VPS37B, VPS37C, VPS37D, VPS50, VPS51, VPS72, VPS9D1, VRK3, VRTN,
VSIG10, VSNL1, VTA1, VTN, VWA7, VWC2L, WASHC2A, WASHC2C, WASHC4, WASHC5, WBP4, WDFY1, WDHD1, WDR11, WDR18, WDR25, WDR26, WDR31, WDR33, WDR35, WDR36, WDR43, WDR45B, WDR47, WDR62,
WDR70, WDR74, WDR81, WDR87, WDR89, WDR90, WDR93, WDSUB1, WEE1, WFDC3, WFIKKN1, WIPI1, WIPI2, WNK4, WRAP53, WRNIP1, WSB1, WSB2, WTIP, WWC2, WWOX, XBP1, XKR9, XPC, XPNPEP3,
XPO1, XPO5, XPO6, XRCC1, XRN2, XTBD1, XXYLT1, XYLB, YAF2, YAP1, YARS1, YBEY, YBX1, YBX3, YIF1A, YIPF2, YIPF5, YIPF6, YKT6, YPEL1, YPEL3, YTHDC1, YTHDF1, YWHAE, YWHAG,
ZAR1L, ZBED11, ZBED6, ZBED8L, ZBTB10, ZBTB17, ZBTB24, ZBTB33, ZBTB35, ZBTB37, ZBTB38, ZBTB4, ZBTB40, ZBTB42, ZBTB45, ZC3H10, ZC3H11A, ZC3H12A, ZC3H12D, ZC3H13, ZC3H15, ZC3H18, ZC3H4, ZC3H6, ZC3H7B,
ZC3HAV1, ZC3HC1, ZCCHC17, ZCCHC2, ZCCHC4, ZCCHC8, ZCRB1, ZCWPW1, ZDHHC1, ZDHHC12, ZDHHC16, ZDHHC18, ZDHHC5, ZDHHC8, ZFAND2B, ZFAND3, ZFAND4, ZFAND5, ZFP30, ZFP36, ZFP36L2, ZFP37, ZFP64, ZFP90, ZFPL1,
ZFR, ZFYVE26, ZFYVE27, ZGPAT, ZHX1, ZHX1-C8orf76, ZHX2, ZHX3, ZIM2, ZKSCAN2, ZKSCAN3, ZKSCAN4, ZMAT3, ZMYND11, ZMYND8, ZNF10, ZNF101, ZNF121, ZNF146, ZNF165, ZNF169, ZNF17, ZNF174, ZNF180, ZNF184,
ZNF20, ZNF202, ZNF212, ZNF213, ZNF217, ZNF23, ZNF232, ZNF248, ZNF251, ZNF26, ZNF263, ZNF276, ZNF280C, ZNF280D, ZNF286A, ZNF292, ZNF296, ZNF3, ZNF304, ZNF318, ZNF324, ZNF326, ZNF331, ZNF337, ZNF33A,
ZNF341, ZNF350, ZNF362, ZNF367, ZNF37A, ZNF391, ZNF398, ZNF415, ZNF417, ZNF425, ZNF444, ZNF451, ZNF460, ZNF461, ZNF473, ZNF48, ZNF484, ZNF487, ZNF497, ZNF501, ZNF507, ZNF526, ZNF529, ZNF555, ZNF563,
ZNF564, ZNF565, ZNF567, ZNF589, ZNF593, ZNF609, ZNF620, ZNF622, ZNF623, ZNF628, ZNF639, ZNF644, ZNF649, ZNF668, ZNF670, ZNF670-ZNF695, ZNF674, ZNF684, ZNF688, ZNF689, ZNF700, ZNF706, ZNF709, ZNF721, ZNF740,
ZNF747, ZNF76, ZNF761, ZNF764, ZNF775, ZNF776, ZNF778, ZNF782, ZNF783, ZNF792, ZNF8, ZNF805, ZNF81, ZNF821, ZNF84, ZNF843, ZNF846, ZNF878, ZNF891, ZNF90, ZNF91, ZNG1A, ZNG1F, ZNHIT2, ZNHIT3,
ZNRD2, ZNRF1, ZNRF3, ZSCAN12, ZSCAN2, ZSCAN22, ZSCAN32, ZSCAN9, ZSWIM7, ZSWIM9, ZWILCH, ZZZ3
